Compound: GSK2606414
Species: Homo sapiens
Database: Probes & Drugs

Targets (31):
- WNK2 (WNK lysine deficient protein kinase 2): biochemical pActivity 5.41
- CYP3A4 (cytochrome P450 family 3 subfamily A member 4): biochemical pActivity 4.94
- MAP3K9 (mitogen-activated protein kinase kinase kinase 9): biochemical pActivity 5.8
- EIF2AK1 (eukaryotic translation initiation factor 2 alpha kinase 1): biochemical pActivity 6.38
- MERTK (MER proto-oncogene, tyrosine kinase): biochemical pActivity 6.32
- PTK6 (protein tyrosine kinase 6): biochemical pActivity 6.38
- MAP3K10 (mitogen-activated protein kinase kinase kinase 10): biochemical pActivity 6.34
- AXL (AXL receptor tyrosine kinase): biochemical pActivity 5.57
- CYP2D6 (cytochrome P450 family 2 subfamily D member 6 (gene/pseudogene)): biochemical pActivity 4.64
- DDR1 (discoidin domain receptor tyrosine kinase 1): inhibitor; biochemical pActivity 5.81
- MAP3K11 (mitogen-activated protein kinase kinase kinase 11): biochemical pActivity 5.94
- AURKB (aurora kinase B): biochemical pActivity 6.39
- KIT (KIT proto-oncogene, receptor tyrosine kinase): biochemical pActivity 6.81
- EIF2AK2 (eukaryotic translation initiation factor 2 alpha kinase 2): biochemical pActivity 6.16
- RIPK1 (receptor interacting serine/threonine kinase 1): inhibitor; biochemical pActivity 7.74
- NTRK3 (neurotrophic receptor tyrosine kinase 3): biochemical pActivity 5.95
- CYP2C9 (cytochrome P450 family 2 subfamily C member 9): biochemical pActivity 5.35
- MYLK2 (myosin light chain kinase 2): biochemical pActivity 6.15
- NEK4 (NIMA related kinase 4): biochemical pActivity 5.85
- NTRK2 (neurotrophic receptor tyrosine kinase 2): biochemical pActivity 5.53
- CYP1A2 (cytochrome P450 family 1 subfamily A member 2): biochemical pActivity 4.68
- DDR2 (discoidin domain receptor tyrosine kinase 2): biochemical pActivity 6.28
- MAP4K5 (mitogen-activated protein kinase kinase kinase kinase 5): biochemical pActivity 5.8
- CYP2C19 (cytochrome P450 family 2 subfamily C member 19): biochemical pActivity 5.16
- EIF2AK3 (eukaryotic translation initiation factor 2 alpha kinase 3): inhibitor; biochemical pActivity 9.4
- NTRK1 (neurotrophic receptor tyrosine kinase 1): biochemical pActivity 5.75
- CYP2C8 (cytochrome P450 family 2 subfamily C member 8): biochemical pActivity 6.05
- LCK (LCK proto-oncogene, Src family tyrosine kinase): biochemical pActivity 5.9
- YES1 (YES proto-oncogene 1, Src family tyrosine kinase): biochemical pActivity 5.5
- IKBKE (inhibitor of nuclear factor kappa B kinase subunit epsilon): biochemical pActivity 5.97
- RET (ret proto-oncogene): biochemical pActivity 5.92
